Organism: Homo sapiens
Source: DISEASES (Jensen lab), knowledge channel; confidence from 1 to 5

Genes annotated directly (1):
- AR (androgen receptor): confidence 5, MedlinePlus

Term: Kennedy's disease
A spinal muscular dystrophy that has material basis in an X-linked recessive expansion of CAG triplet repeats (glutamine) in exon 1 of AR gene encoding the androgen receptor.
Identifier: DOID:0060161
Synonyms: KD; Kennedy disease; Kennedys disease; Kennedy spinal and bulbar muscular atrophy; Kennedy Syndrome; SBMA
Parent terms: is a X-linked recessive disease; is a spinal muscular atrophy; is a Nervous System Heredodegenerative Disorders
